Organism: Candidozyma auris
Source: Gene Ontology annotations
Aspect: molecular function
Further genes annotated only to more specific terms: 995
Evidence codes: IEA electronic annotation

Genes annotated directly (2):
- CJI97_002722: enables, IEA
- B9J08_002669: enables, IEA

GO term: purine nucleotide binding
Binding to a purine nucleotide, a compound consisting of a purine nucleoside esterified with (ortho)phosphate.
Identifier: GO:0017076
Parent terms: is a nucleotide binding
Child terms with annotated genes: guanyl nucleotide binding (148); adenyl nucleotide binding (854); purine ribonucleotide binding (932)
